microRNA set: GO0010761 fibroblast migration
Species: Homo sapiens
Database: miEAA, miRWalk GO mature

microRNAs (29):
hsa-miR-155-5p, hsa-miR-101-3p, hsa-miR-15b-5p, hsa-miR-21-5p, hsa-miR-22-3p, hsa-miR-615-3p, hsa-miR-125b-5p, hsa-miR-335-5p, hsa-miR-9-5p, hsa-miR-769-3p, hsa-miR-320a-3p, hsa-miR-1226-3p, hsa-let-7b-5p, hsa-miR-193b-3p, hsa-miR-148b-3p, hsa-miR-19b-3p, hsa-miR-222-3p, hsa-miR-128-3p, hsa-miR-18a-5p, hsa-miR-7-5p, hsa-miR-1-3p, hsa-miR-34a-5p, hsa-let-7e-5p, hsa-miR-744-5p, hsa-miR-124-3p,
hsa-miR-98-5p, hsa-miR-484, hsa-miR-26b-5p, hsa-miR-132-3p
